Transcription factor: OVOL1 (ovo like transcriptional repressor 1)
Species: Homo sapiens
Database: ChEA3 tissue library, skin
Content: genes co-expressed with the factor in samples of this tissue

Co-expressed genes (300):
SDR9C7, NWD2, CRB3, KRT23, PTF1A, DENND1C, ACTR3BP4, PYDC1, SDCBP2, NLRP10, IL20, TPPP2, SLC10A6, SYCN, RNF39, XKRX, GADD45B, OR14I1, ARC, HSPB8, RP11-118B18.3, SLC25A25, TRPV3, TEX12, C7orf57,
ITPKC, AP000322.53, CH507-396I9.3, ACP7, KB-1410C5.1, LL0XNC01-131B10.2, LCE3E, TNRC18P1, HNRNPA1P27, ACTR3BP5, GSX2, RNF223, VN1R69P, FCHSD1, IFNL4, DEDD2, ADAP2, NRARP, EPHB3, TMEM86A, EPS8L1, LDC1P, USP2, RAET1E, ATF3,
FKBP15, DMKN, SOWAHC, TMPRSS13, OASL, RNASE7, FBXW4P1, JUNB, CLDN4, ZNF57, OACYLP, TENT5B, TMEM79, PPP1R15A, CSRNP1, TMEM45B, KLHL21, RP11-314N13.10, CEBPA, RNF225, KCNK1, HCG4P11, LIPM, RNF222, HSPA1B,
RASGEF1B, KRT80, CARD18, TACSTD2, DEFB103A, RPEP6, CRYBG2, SLC6A14, PIM1, PLA2G4B, MAB21L4, GRHL3, KLC3, DAPP1, PELI1, CLDN17, GRB7, AC091813.2, THAP12P3, PHLDB3, ST13P20, LYPD5, MAFA, C15orf62, ATG2A,
LCE1A, TMPRSS11F, SULT2B1, RP11-22N12.2, RP11-18M17.1, SCX, B4GALNT3, CTD-2410N18.5, KRT78, ARRDC4, MARK2P8, CCK, ANKRD22, MBD1, SERPINB7, MARK2P6, RDH12, HAS1, IL36R, IL36RN, KCTD11, MYO5B, RDH13, RHOV, SLC5A1,
DNAJB1, DEFB103B, DUSP8, PLCXD1, CYSRT1, TGM1, TINCR, MYCT1, CYP4F22, SBSN, RP11-142C4.4, PLCXD2, AVPI1, LCE3D, NIPAL4, TMEM238L, IFFO2, LCE1C, PRSS22, EFNA1, SPRR2E, PNP, PLA2G2F, AQP9, LYPD3,
IPPK, KLK8, DHDH, AP000568.2, PRSS8, KRT17P6, LCE2D, ADAD1P2, GALR3, IER5, PGLYRP4, RP4-717M23.2, LLGL2, ZNF750, STX11, NECTIN4, TRIM15, NKPD1, LCE4A, GCOM1, PRR9, IVL, TAF1D, KLK9, HIP1R,
SCNN1B, CLTB, HCG4, NEU2, EFNA3, ADGRF4, ELL, H1-10, GRHL1, JUP, GJB4, JUN, BICD2, CEBPB, C6orf132, MPZL3, PIM3, ALOXE3, KLK11, LNX1, LCE1B, PGLYRP3, BSPRY, RP11-689E3.2, BAIAP2,
TJP2, IGFL3, ILRUN, ARL5B, LAD1, IGFL2, VPS4B, CLDN1, CALB2, RP1-20N18.10, H2AC2P, RAET1L, TUBB2A, IL1R2, SACK1G, LYNX1, ESYT3, CDC34, OTUB2, LCE6A, GGT6, NFKBIA, PSORS1C1, EIF4A2, C1orf116,
ARHGEF37, SFN, DUOXA1, ST14, TRIM29, KRT6B, PABPC1P7, BTG2, CDSN, NR1D1, CRCT1, IL38, GADD45G, AC079325.5, PKP1, NDRG2, POF1B, DHRS9, ZNF165, CLDN25, HCAR2, SLC26A9, RP11-64B16.2, CHIC2, DENND2C,
CERS3, CASZ1, INAVA, IER2, TREX2, SPRR2D, CWH43, SDR16C5, RP11-96C23.12, ST13P12, PKP3, CLIC5, KLK10, NOD2, PPL, KLK5, RASD1, ELOVL7, SLC66A2, CLIC3, LCE1F, PLB1, KRT17, YOD1, DEFB1,
HR, CHMP4C, EVPL, SERPINA12, LCE2C, RASSF10, SPINT1, SP6, SPNS2, IL36G, DLX5, UBAP1, CYB5R1, PNPLA1, MYH14, CTC-518B2.8, SLCO4A1, DUSP2, LCE2B, SLC39A2, SPINK1, ZFP36, GLRX5, CAMSAP3, LCE2A
